Organism: Homo sapiens
Source: ChEA3 tissue library, fibroblast
Content: genes co-expressed with the factor in samples of this tissue

Co-expressed genes (300):
UTS2R, CLSTN2, KCNN3, MYBPH, SOX8, SGCA, DUSP13B, CAV3, CDH15, PRKAG3, TNNI1, CHRNA1, ACTC1, P2RX6, RP1-302G2.5, ITGA7, PADI2, SCGB1C1, RP5-831C21.1, RPL7P3, NPNT, RBMY1A1, CACNA1S, TNNT2, PITX3,
STAC3, SHD, PALMD, DAG1, FNDC5, MSTN, UNC45B, CHRNB1, RP11-799D4.1, F13A1, RP11-252A24.8, SLC7A4, LRP4, TAS1R1, KCNJ6, HEYL, KLHL41, HRC, OLFML2B, CLCN5, C1QTNF3, PGBD5, ZNF705G, NES, HSPG2,
ZBTB7C, MYL4, RXRG, PBXIP1, ST8SIA5, ARPP21, STYXL2, IL21R, MYMK, VSTM4, GPR153, CELA3A, SLC44A2, CHRM4, TTN, PCDH7, MYH8, GYS1, SCN4A, AC023908.1, CDH13, FOXO6, PRUNE2, TRMT112P5, JAM3,
SETD7, RBMY1B, DOK7, TPPP3, MEF2D, PRRT4, HJV, DOCK9, MYCL, TMEM72, ADGRA1, PPL, ACTN2, ANTXR1, OLFML2A, FBN1, COL14A1, NKX2-6, TCAF1P1, KLF5, RASSF4, C11orf87, PPFIA4, ALPK3, TNNC1,
PCDHGB3, CHRNG, DLL1, MUSK, ADAMTS5, MAP1A, PKD1P5, LTBP2, RYR1, TRPC5OS, HECW2, DMPK, CELA2B, CYBRD1, KRT40, NOTCH3, AC027682.1, ADCY7, SSC5D, CACNG1, SMYD1, AHNAK2, NEB, DES, NCAM1,
CYB5R1, PCDHGA11, ANGPTL2, GPC1, CASTOR2, LRP5, ADAMTSL1, GBF1, SULF1, CHRND, WASF2, STS, CKM, JPH2, MS4A12, SLC29A1, MYH3, CCNY, SLC35D3, SCN5A, CDK18, PLXNA1, ARHGEF6, NKX3-2, WNT9A,
TRIM51G, HTRA3, ACVRL1, CAVIN2, ADORA1, PTPN21, ITGBL1, KCNQ5, SIRT2, RP11-645C24.4, MEGF10, SYNPO2L, ITGA6, NFE2L1, AGAP1, TGIF2LX, LRP1, GALNT10, PCDHGC3, ABLIM2, FBXL22, PNMA8A, PARVA, COX6A2, ZBTB47,
TGFBR2, MYO1D, PCDHGA4, RP11-670E13.3, BIN1, IP6K3, AMOTL1, TNS1, STK32B, CH507-42P11.8, MAN2A1, ACVR1C, CASQ2, GAS1, CCNG2, AC008522.1, RP11-1212A22.1, MAP3K7CL, SUN2, TPCN1, FBXO10, C1orf105, IDS, SNED1, TSPAN33,
KLHL40, RNF224, SYNPO2, CYTH3, ITGB2, PAPPA2, GIT2, CORO6, MOXD1, TOMM22P2, FLNC, SFRP5, TNNT1, C14orf132, DYSF, SNTB1, CASS4, ADRA2C, CASTOR3P, NOTCH2, KREMEN2, TNS3, RP11-34H11.6, CD109, ABI3BP,
SPTBN1, BPIFB3, CORO7-PAM16, ALDH3A2, KCTD12, AL513122.2, AK5, IGF2R, EVC, ITGA11, CALHM5, MACF1, RAPSN, RNF126P1, DAB2IP, FAM3C, RP11-613M10.8, SEMA3G, BACE2, NCOR2, PRR32, KIAA1549, MLXIP, RELN, ZMAT3,
ADGRG5, WDFY3, LDC1P, PNLDC1, MPZ, MAPK15, CDK5R1, MYOM3, PALM2AKAP2, TEX2, PARD3B, CHST3, LOXL4, NFIX, GPC6, NHSL2, LRRC14B, FER1L6, KCND2, B3GALT2, SGCD, TMEM47, LMBRD2, VSTM2L, SBK2,
RP11-574F21.3, ZNF603P, DMBT1, TNNT3, RP11-476I15.5, CEACAM16, CELF2, ZNF646, XXBAC-BPGBPG34I8.2, RTN2, PNPLA7, TENM3, UNC13B, LIPF, PPM1F, SUN1, TMEM38A, COL3A1, CLLU1-AS1, IGSF22, CTD-2207O23.12, TEF, ECM1, ZNFX1, MRAP2

Transcription factor: MYOD1 (myogenic differentiation 1)
